Gene list: MST1
Species: Homo sapiens
Database: Harmonizome dataset KEA Substrates of Kinases
Description: macrophage stimulating 1. The protein encoded by this gene contains four kringle domains and a serine protease domain, similar to that found in hepatic growth factor. Despite the presence of the serine protease domain, the encoded protein may not have any proteolytic activity. The receptor for this protein is RON tyrosine kinase, which upon activation stimulates ciliary motility of ciliated epithelial lung cells. This protein is secreted and cleaved to form an alpha chain and a beta chain bridged by disulfide bonds. [provided by RefSeq, Jan 2010] (NCBI Entrez Gene Database, 4485)
Link: http://www.ncbi.nlm.nih.gov/gene/4485
Set type: kinase
Association: substrate-kinase associations from low-throughput or high-throughput phosphoproteomics data
Measurement: association by data aggregation

Genes (3):
- H2BC3 (H2B clustered histone 3)
- MST1 (macrophage stimulating 1)
- STK4 (serine/threonine kinase 4)
